Set: AA amyloidosis ORPHA:85445
Species: Homo sapiens
Database: Enrichr library Orphanet Augmented 2021
Set type: genes associated with a disease
Resource: http://www.orphadata.org/

Genes (101):
- AADAC (arylacetamide deacetylase)
- ADH1A (alcohol dehydrogenase 1A (class I), alpha polypeptide)
- ADH1C (alcohol dehydrogenase 1C (class I), gamma polypeptide)
- ADIRF (adipogenesis regulatory factor)
- AKR1C1 (aldo-keto reductase family 1 member C1)
- AKR1C2 (aldo-keto reductase family 1 member C2)
- ALDH3A1 (aldehyde dehydrogenase 3 family member A1)
- ANG (angiogenin)
- ANGPTL4 (angiopoietin like 4)
- ANO1 (anoctamin 1)
- ANXA8 (annexin A8)
- ANXA8L1 (annexin A8 like 1)
- AOX1 (aldehyde oxidase 1)
- ASS1 (argininosuccinate synthase 1)
- AZGP1 (alpha-2-glycoprotein 1, zinc-binding)
- B3GNT3 (UDP-GlcNAc:betaGal beta-1,3-N-acetylglucosaminyltransferase 3)
- BDKRB2 (bradykinin receptor B2)
- BTC (betacellulin)
- C11orf52 (chromosome 11 open reading frame 52)
- C1R (complement C1r)
- C1S (complement C1s)
- C3 (complement C3)
- C6 (complement C6)
- CAV2 (caveolin 2)
- CBLC (Cbl proto-oncogene C)
- CD59 (CD59 molecule (CD59 blood group))
- CFB (complement factor B)
- CFH (complement factor H)
- CLCA2 (chloride channel accessory 2)
- CLDN1 (claudin 1)
- CYP2C18 (cytochrome P450 family 2 subfamily C member 18)
- CYP39A1 (cytochrome P450 family 39 subfamily A member 1)
- DEFB1 (defensin beta 1)
- EFNA1 (ephrin A1)
- EGFR (epidermal growth factor receptor)
- EHF (ETS homologous factor)
- EPAS1 (endothelial PAS domain protein 1)
- EPS8L2 (EPS8 signaling adaptor L2)
- F3 (coagulation factor III, tissue factor)
- FAM114A1 (family with sequence similarity 114 member A1)
- FGFBP1 (fibroblast growth factor binding protein 1)
- FMO2 (flavin containing dimethylaniline monoxygenase 2)
- FMO3 (flavin containing dimethylaniline monoxygenase 3)
- GJB2 (gap junction protein beta 2)
- GJB3 (gap junction protein beta 3)
- GJB4 (gap junction protein beta 4)
- GPR39 (G protein-coupled receptor 39)
- HSD11B1 (hydroxysteroid 11-beta dehydrogenase 1)
- IL22RA1 (interleukin 22 receptor subunit alpha 1)
- ITGB6 (integrin subunit beta 6)
- KPNA7 (karyopherin subunit alpha 7)
- KRT14 (keratin 14)
- KRT16 (keratin 16)
- KRT17 (keratin 17)
- KRT5 (keratin 5)
- KRT6A (keratin 6A)
- KRT6B (keratin 6B)
- KRT7 (keratin 7)
- LAMA3 (laminin subunit alpha 3)
- LAMB3 (laminin subunit beta 3)
- LAMC2 (laminin subunit gamma 2)
- LBP (lipopolysaccharide binding protein)
- LCN2 (lipocalin 2)
- LURAP1L (leucine rich adaptor protein 1 like)
- MET (MET proto-oncogene, receptor tyrosine kinase)
- NNMT (nicotinamide N-methyltransferase)
- NTN4 (netrin 4)
- OSMR (oncostatin M receptor)
- PERP (p53 apoptosis effector related to PMP22)
- PPIC (peptidylprolyl isomerase C)
- PXDC1 (PX domain containing 1)
- RARRES1 (retinoic acid receptor responder 1)
- RHOD (ras homolog family member D)
- RNASE7 (ribonuclease A family member 7)
- S100A14 (S100 calcium binding protein A14)
- S100A16 (S100 calcium binding protein A16)
- S100A2 (S100 calcium binding protein A2)
- SAA1 (serum amyloid A1)
- SAA2 (serum amyloid A2)
- SAA4 (serum amyloid A4, constitutive)
- SCEL (sciellin)
- SDC1 (syndecan 1)
- SDC4 (syndecan 4)
- SERINC2 (serine incorporator 2)
- SERPINA3 (serpin family A member 3)
- SERPINB3 (serpin family B member 3)
- SERPINB4 (serpin family B member 4)
- SH2D4A (SH2 domain containing 4A)
- SH3RF2 (SH3 domain containing ring finger 2)
- SLPI (secretory leukocyte peptidase inhibitor)
- SNAI2 (snail family transcriptional repressor 2)
- SRD5A2 (steroid 5 alpha-reductase 2)
- SRPX2 (sushi repeat containing protein X-linked 2)
- TACSTD2 (tumor associated calcium signal transducer 2)
- TINAGL1 (tubulointerstitial nephritis antigen like 1)
- TM4SF1 (transmembrane 4 L six family member 1)
- TRIM29 (tripartite motif containing 29)
- TSPAN1 (tetraspanin 1)
- UGT1A4 (UDP glucuronosyltransferase family 1 member A4)
- UGT1A6 (UDP glucuronosyltransferase family 1 member A6)
- XDH (xanthine dehydrogenase)
